Organism: Homo sapiens
Source: Harmonizome dataset GO Molecular Function Annotations 2015
Set type: molecular function

Genes (17):
AGK, DGKB, SPHK2, CERKL, DGKD, CERK, NADK, DGKK, DGKE, DGKZ, DGKG, DGKI, SPHK1, DGKA, DGKH, NADK2, DGKQ

Gene list: nad+ kinase activity
Catalysis of the reaction: ATP + NAD(+) = ADP + 2 H(+) + NADP(+). (Gene Ontology, GO_0003951)
Link: http://amigo.geneontology.org/amigo/term/GO:0003951
